Organism: Escherichia coli K-12
Source: Gene Ontology annotations
Aspect: biological process
Evidence codes: IEA electronic annotation; IMP mutant phenotype

Genes annotated directly (1):
- crcB (F(-) channel): involved in, IMP PMID:22194412; IEA

GO term: fluoride transmembrane transport
The process in which fluoride is transported across a membrane.
Identifier: GO:1903424
Synonyms: fluoride membrane transport; transmembrane fluoride transport
Parent terms: is a inorganic anion transport; is a monoatomic anion transmembrane transport
Child terms with annotated genes: fluoride export across plasma membrane (1)
